Set: calcium ion binding (GO:0005509)
Species: Caenorhabditis elegans
Database: WormEnrichr library Coexpression Predicted GO Molecular Function 2018
Set type: genes predicted for the term from their co-expression with genes already linked to it

Genes (190):
aat-5, abts-3, acr-19, aex-3, aex-6, amt-2, amt-3, arrd-17, avr-14, avr-15, C01C4.3, cal-2, cal-4, camt-1, cat-1, cca-1, ccb-1, cccp-1, cdk-14, cest-19, cfi-1, cha-1, che-7, cho-1, cka-2,
ckk-1, ckr-2, clip-1, cmk-1, cpna-5, dat-1, dgk-1, dlk-1, dop-1, dop-2, dop-3, dop-5, eat-4, egl-19, egl-2, egl-21, egl-23, egl-36, egl-47, exp-2, F10E7.9, F21D12.3, flp-1, flp-11, flp-13,
flp-18, flp-21, flp-22, flp-7, flp-9, gar-1, gar-2, gar-3, gbb-1, gbb-2, glc-3, glc-4, glr-5, gnrr-4, gpa-14, gpa-2, gpa-3, gpa-7, gpc-1, gpcp-1, H10E21.5, hif-1, ida-1, inx-1, ipp-5,
irk-1, jnk-1, jun-1, kcc-2, kcnl-1, kcnl-2, kcnl-4, kin-2, kin-29, kin-36, klp-4, klu-1, klu-2, kvs-1, kvs-3, kvs-5, lev-1, lgc-30, lgc-38, lgc-39, lgc-41, lgc-46, lgc-50, lgc-55, lgc-56,
lgc-57, lin-18, lron-14, M03C11.1, marc-5, mca-2, mec-1, mec-2, mef-2, mgl-2, mgl-3, mup-2, nac-3, ncx-4, nkb-3, npr-18, npr-27, npr-3, odr-3, pcdr-1, pde-1, pde-4, pdfr-1, pef-1, pitp-1,
pkc-2, plc-1, ptl-1, rab-3, rab-37, rfip-1, rgs-2, rnp-9, sad-1, saeg-1, sbt-1, seb-3, sem-4, ser-4, ser-7, shk-1, shl-1, shw-1, slo-1, slo-2, snt-1, snt-3, snt-4, snt-5, sod-4,
stn-1, syd-1, tag-180, tax-6, tbc-16, tmc-1, tom-1, tpa-1, trak-1, trk-1, trp-1, trp-2, twk-17, twk-29, twk-43, twk-7, twk-8, twnk-1, tyra-3, ubc-17, unc-10, unc-103, unc-104, unc-13, unc-14,
unc-18, unc-2, unc-36, unc-43, unc-47, unc-49, unc-58, unc-7, unc-77, unc-80, unc-82, unc-9, unc-96, vha-5, zyx-1
